RBM19 (Homo sapiens): relations recorded in curated interaction databases

RBM19 interacts with AATF (BioGRID) [PMID 33961781]; ABT1 (BioGRID) [PMID 33961781]; ADARB1 (BioGRID) [PMID 33961781]; APOBEC3C (BioGRID) [PMID 33961781]; APOBEC3D (BioGRID) [PMID 33961781]; ARL4D (BioGRID) [PMID 35844135]; BIRC3 (BioGRID) [PMID 30948266]; BMS1 (BioGRID) [PMID 33961781]; BTRC (BioGRID) [PMID 33961781]; BYSL (IntAct/BioGRID) [PMID 26186194, 28514442, 33961781]; CCDC140 (BioGRID) [PMID 33961781]; CCDC86 (BioGRID) [PMID 33961781]; CDX1 (IntAct/BioGRID) [PMID 28514442, 33961781]; CENPV (BioGRID) [PMID 33961781]; CHD4 (BioGRID) [PMID 28977666]; CIT (BioGRID) [PMID 31586073]; CTCF (BioGRID) [PMID 33961781]; DCPS (BioGRID) [PMID 29478914]; DDX10 (BioGRID) [PMID 33961781]; DDX21 (BioGRID) [PMID 33961781]; DDX23 (BioGRID) [PMID 34079125]; DDX24 (BioGRID) [PMID 33961781]; DDX27 (BioGRID) [PMID 26344197, 33961781]; DDX54 (BioGRID) [PMID 33961781]; DGCR8 (BioGRID) [PMID 33961781].
RBM19 interacts with DHX36 (BioGRID) [PMID 33961781]; DHX37 (BioGRID) [PMID 26344197]; EBNA1BP2 (BioGRID) [PMID 33961781]; EFTUD2 (BioGRID) [PMID 28515276]; ESR1 (IntAct/BioGRID) [PMID 31527615]; ESR2 (BioGRID) [PMID 29509190]; FAU (BioGRID) [PMID 33961781]; FBL (IntAct/BioGRID) [PMID 26344197, 29568061, 34079125]; FBXW11 (BioGRID) [PMID 25515538, 25900982, 33961781]; FGF13 (BioGRID) [PMID 33961781]; FGF3 (IntAct/BioGRID) [PMID 28514442, 33961781]; FGF8 (IntAct/BioGRID) [PMID 28514442, 33961781]; FGFBP1 (BioGRID) [PMID 33961781]; FOXA1 (BioGRID) [PMID 27926873]; FTSJ3 (BioGRID) [PMID 22939629]; GLI4 (BioGRID) [PMID 33961781]; GNL2 (BioGRID) [PMID 33961781]; GPATCH4 (IntAct/BioGRID) [PMID 28514442, 33961781]; GRWD1 (BioGRID) [PMID 26344197]; H1-1 (IntAct/BioGRID) [PMID 26186194, 28514442, 33961781]; H1-2 (BioGRID) [PMID 33961781]; H1-3 (BioGRID) [PMID 33961781]; H1-4 (IntAct/BioGRID) [PMID 28514442, 33961781]; H1-5 (BioGRID) [PMID 33961781]; H1-6 (IntAct/BioGRID) [PMID 28514442, 33961781].
RBM19 interacts with H1-7 (BioGRID) [PMID 33961781]; H2AB2 (BioGRID) [PMID 33961781]; H2AB3 (BioGRID) [PMID 33961781]; H2AC11 (BioGRID) [PMID 33961781]; H2AC13 (BioGRID) [PMID 33961781]; H2AC15 (BioGRID) [PMID 33961781]; H2AC16 (BioGRID) [PMID 33961781]; H2AC17 (BioGRID) [PMID 33961781]; H2AC20 (BioGRID) [PMID 33961781]; H2AC4 (BioGRID) [PMID 33961781]; H2AC8 (BioGRID) [PMID 33961781]; H2AX (IntAct/BioGRID) [PMID 28514442, 33961781]; H2BC26 (BioGRID) [PMID 33961781]; HMGN4 (BioGRID) [PMID 33961781]; HNF4A (BIND) [PMID 14988562]; HNRNPCL2 (BioGRID) [PMID 33961781]; HNRNPK (BioGRID) [PMID 34133714]; HNRNPUL2 (BioGRID) [PMID 33961781]; HP1BP3 (BioGRID) [PMID 33961781]; HSPA8 (BioGRID) [PMID 32687490]; IFI16 (BioGRID) [PMID 25693804]; KIF20A (BioGRID) [PMID 31586073]; KNOP1 (BioGRID) [PMID 33961781]; KRI1 (BioGRID) [PMID 33961781]; KRR1 (BioGRID) [PMID 33961781].
RBM19 interacts with LARP7 (BioGRID) [PMID 33961781]; LIN28A (IntAct/BioGRID) [PMID 33961781, 34816099]; LIN28B (BioGRID) [PMID 33961781]; LLPH (BioGRID) [PMID 33961781]; LYAR (BioGRID) [PMID 33961781]; MACROH2A2 (IntAct/BioGRID) [PMID 28514442, 33961781]; MAGEB2 (BioGRID) [PMID 33961781]; MAST1 (IntAct/BioGRID) [PMID 32707033]; MEX3C (BioGRID) [PMID 26471122]; MNDA (IntAct/BioGRID) [PMID 25665578]; MOV10 (BioGRID) [PMID 33961781]; MPHOSPH10 (BioGRID) [PMID 33961781]; MRPL2 (BioGRID) [PMID 33961781]; MYBBP1A (BioGRID) [PMID 33961781]; MYC (BioGRID) [PMID 29467282, 35013218, 36424410]; MYCN (BioGRID) [PMID 35013218]; NAT10 (BioGRID) [PMID 33961781]; NEIL1 (BioGRID) [PMID 33961781]; NGDN (BioGRID) [PMID 33961781]; NIFK (IntAct/BioGRID) [PMID 26186194, 28514442, 33961781, 34079125]; NKRF (BioGRID) [PMID 33961781]; NOC4L (BioGRID) [PMID 33961781]; NOL10 (BioGRID) [PMID 26344197, 33961781]; NOL12 (IntAct/BioGRID) [PMID 26186194, 28514442, 33961781]; NOP14 (BioGRID) [PMID 33961781].
RBM19 interacts with NOP53 (BioGRID) [PMID 33961781]; NOP56 (BioGRID) [PMID 34079125]; NOP9 (BioGRID) [PMID 33961781]; NPM1 (BioGRID) [PMID 33961781]; NSA2 (BioGRID) [PMID 33961781]; NUP43 (BioGRID) [PMID 37689310]; NXF1 (BioGRID) [PMID 22658674]; OASL (BioGRID) [PMID 33961781]; OBSL1 (BioGRID) [PMID 31343991]; PABPC5 (BioGRID) [PMID 33961781]; PARN (BioGRID) [PMID 33961781]; PARP1 (BioGRID) [PMID 34079125]; PDCD11 (BioGRID) [PMID 33961781]; PLEKHA4 (BioGRID) [PMID 31091453]; PNMA8A (BioGRID) [PMID 33961781]; POLR1E (BioGRID) [PMID 34079125]; POLR1G (BioGRID) [PMID 34079125]; PPAN (BioGRID) [PMID 33961781]; PRKRA (BioGRID) [PMID 33961781]; PRR3 (BioGRID) [PMID 33961781]; PTPN12 (IntAct/BioGRID/HPRD) [PMID 15231748]; PUM3 (BioGRID) [PMID 33961781]; PURA (BioGRID) [PMID 33961781]; PURG (BioGRID) [PMID 33961781]; RAF1 (BioGRID) [PMID 36244648].
RBM19 interacts with RARA (BioGRID) [PMID 33961781]; RBM28 (BioGRID) [PMID 33961781]; RBM47 (BioGRID) [PMID 33961781]; RBM4B (BioGRID) [PMID 33961781]; RBMS2 (BioGRID) [PMID 33961781]; RC3H1 (BioGRID) [PMID 30209976]; RC3H2 (BioGRID) [PMID 30209976]; REXO4 (BioGRID) [PMID 33961781]; RIOK1 (BioGRID) [PMID 21081503]; RNF151 (BioGRID) [PMID 33961781]; RPL13 (BioGRID) [PMID 33961781]; RPL13A (BioGRID) [PMID 33961781]; RPL15 (BioGRID) [PMID 33961781]; RPL17 (BioGRID) [PMID 33961781]; RPL18 (IntAct/BioGRID) [PMID 28514442, 33961781]; RPL19 (BioGRID) [PMID 33961781]; RPL23A (BioGRID) [PMID 33961781]; RPL23AP32 (BioGRID) [PMID 33961781]; RPL26 (BioGRID) [PMID 33961781]; RPL26L1 (BioGRID) [PMID 33961781]; RPL3 (BioGRID) [PMID 33961781]; RPL31 (BioGRID) [PMID 33961781, 34079125]; RPL35 (BioGRID) [PMID 33961781]; RPL4 (BioGRID) [PMID 33961781]; RPL7 (IntAct/BioGRID) [PMID 28514442, 33961781].
RBM19 interacts with RPL7A (BioGRID) [PMID 33961781]; RPLP0 (BioGRID) [PMID 33961781]; RPS10 (BioGRID) [PMID 33961781]; RPS13 (BioGRID) [PMID 33961781]; RPS14 (IntAct/BioGRID) [PMID 28514442, 33961781]; RPS16 (BioGRID) [PMID 33961781]; RPS19 (BioGRID) [PMID 33961781]; RPS2 (BioGRID) [PMID 33961781]; RPS24 (BioGRID) [PMID 34079125]; RPS3 (BioGRID) [PMID 33961781]; RPS3A (BioGRID) [PMID 33961781]; RPS6 (IntAct/BioGRID) [PMID 29568061, 33961781, 34079125]; RPS8 (IntAct/BioGRID) [PMID 26186194, 28514442, 33961781]; RPS9 (BioGRID) [PMID 33961781]; RPSA2 (BioGRID) [PMID 33961781]; RRP12 (BioGRID) [PMID 26344197, 33961781]; RRS1 (IntAct/BioGRID) [PMID 28514442, 33961781]; RSBN1L (BioGRID) [PMID 33961781]; RSL1D1 (BioGRID) [PMID 33961781]; SLFN11 (BioGRID) [PMID 33536335]; SPTY2D1 (BioGRID) [PMID 33961781]; SRP14 (BioGRID) [PMID 33961781]; SRPK2 (BioGRID) [PMID 26167880]; SRSF3 (BioGRID) [PMID 33961781]; SRSF4 (BioGRID) [PMID 33961781].
RBM19 interacts with SRSF5 (BioGRID) [PMID 33961781]; SRSF6 (BioGRID) [PMID 33961781]; STAU1 (BioGRID) [PMID 36232890]; SURF6 (BioGRID) [PMID 33961781]; THAP3 (BioGRID) [PMID 33961781]; TIPARP (BioGRID) [PMID 35439318]; TOE1 (BioGRID) [PMID 33961781]; TOP3B (BioGRID) [PMID 35748872]; TRIM25 (BioGRID) [PMID 29117863]; TRIM67 (BioGRID) [PMID 36215168]; TSR1 (BioGRID) [PMID 26344197]; TTF1 (BioGRID) [PMID 33961781]; UTP15 (BioGRID) [PMID 26344197]; UTP18 (BioGRID) [PMID 26344197]; UTP23 (BioGRID) [PMID 33961781]; UTP4 (BioGRID) [PMID 34079125]; VIRMA (BioGRID) [PMID 29507755]; YBX1 (BioGRID) [PMID 33961781]; YBX2 (BioGRID) [PMID 33961781]; YBX3 (BioGRID) [PMID 33961781]; YTHDC2 (BioGRID) [PMID 33961781]; ZBTB11 (BioGRID) [PMID 33961781]; ZBTB24 (BioGRID) [PMID 33961781]; ZBTB47 (BioGRID) [PMID 33961781]; ZBTB48 (IntAct/BioGRID) [PMID 28514442, 33961781].
RBM19 interacts with ZC3H3 (IntAct/BioGRID) [PMID 26186194, 28514442, 33961781]; ZC3HAV1 (IntAct/BioGRID) [PMID 28514442, 33961781]; ZCCHC3 (BioGRID) [PMID 33961781]; ZCCHC9 (BioGRID) [PMID 33961781]; ZCRB1 (IntAct/BioGRID) [PMID 28514442, 33961781]; ZFP62 (BioGRID) [PMID 33961781]; ZNF2 (IntAct/BioGRID) [PMID 28514442, 33961781]; ZNF22 (BioGRID) [PMID 33961781]; ZNF330 (BioGRID) [PMID 34079125]; ZNF346 (BioGRID) [PMID 33961781]; ZNF524 (BioGRID) [PMID 33961781]; ZNF574 (BioGRID) [PMID 33961781]; ZNF653 (BioGRID) [PMID 33961781]; ZNF668 (BioGRID) [PMID 33961781]; ZNF689 (BioGRID) [PMID 33961781]; ZNF770 (BioGRID) [PMID 33961781]; ZNF777 (BioGRID) [PMID 33961781].